Human immunodeficiency virus type 1 (ZAIRE 6 ISOLATE): curated Gene Ontology annotations
Source: UniProt-GOA
Evidence codes: ISS sequence or structural similarity

clathrin-dependent endocytosis of virus by host cell (biological process, GO:0075512)
- env (Envelope glycoprotein gp160): involved in, ISS

fusion of virus membrane with host plasma membrane (biological process, GO:0019064)
- env: involved in, ISS

viral protein processing (biological process, GO:0019082)
- env: involved in, ISS

virion attachment to host cell (biological process, GO:0019062)
- env: involved in, ISS

host cell plasma membrane (cellular component, GO:0020002)
- env: located in, ISS
